Disease: hypomyelinating leukodystrophy 22
Species: Xenopus tropicalis
Database: Alliance of Genome Resources disease annotations
Description: A hypomyelinating leukodystrophy characterized by global developmental delay with mildly impaired intellectual development, motor impairment with limited or no ability to walk, and dysarthria that has material basis in heterozygous mutation in the CLDN11 gene on chromosome 3q26.
Identifier: DOID:0070402
Synonyms: HLD22
Parent terms: is a autosomal dominant disease; is a hypomyelinating leukodystrophy
Evidence codes: IEA electronic annotation

Associated genes (1):
- cldn11 (claudin 11 (oligodendrocyte transmembrane protein)): implicated via orthology, IEA based on CLDN11 (Hsa)
